Organism: Homo sapiens
Source: Alliance of Genome Resources disease annotations
Evidence codes: IAGP association of genotype and phenotype; IEA electronic annotation

Associated genes (2):
- ARG1 (arginase 1): implicated, IAGP PMID:7649538; IAGP | implicated via orthology, IEA based on Arg (Dme), Arg1 (Mmu), argn-1 (Cel)
- ARG2 (arginase 2): implicated via orthology, IEA based on Arg (Dme), argn-1 (Cel)

Disease: hyperargininemia
An urea cycle disorder that involves arginase deficiency resulting in elevated levels of plasma arginine.
Identifier: DOID:9278
Synonyms: ARG1 deficiencies; ARG1 deficiency; arginase deficiencies; Arginase Deficiency; arginase deficiency disease; arginase deficiency diseases
Parent terms: is a urea cycle disorder
